Organism: Drosophila melanogaster
Source: FlyEnrichr library GO Molecular Function 2018
Set type: genes annotated to a Gene Ontology molecular function

Genes (9):
Rpt1, Rpt2, Rpt4R, Rpt5, Rpt3R, Rpt6, Rpt4, Rpt6R, Rpt3

Gene list: proteasome-activating ATPase activity (GO:0036402)
